# Chromosome 5

Organism: Homo sapiens
Source: miEAA, miRBase Chromosomes mature

microRNAs (107):
- hsa-miR-10397-3p
- hsa-miR-10397-5p
- hsa-miR-103a-1-5p
- hsa-miR-103a-3p
- hsa-miR-103b
- hsa-miR-10522-5p
- hsa-miR-10523-5p
- hsa-miR-12118
- hsa-miR-12125
- hsa-miR-12130
- hsa-miR-1229-3p
- hsa-miR-1229-5p
- hsa-miR-1244
- hsa-miR-1271-3p
- hsa-miR-1271-5p
- hsa-miR-1289
- hsa-miR-1294
- hsa-miR-1303
- hsa-miR-143-3p
- hsa-miR-143-5p
- hsa-miR-145-3p
- hsa-miR-145-5p
- hsa-miR-146a-3p
- hsa-miR-146a-5p
- hsa-miR-218-2-3p
- hsa-miR-218-5p
- hsa-miR-2277-3p
- hsa-miR-2277-5p
- hsa-miR-3141
- hsa-miR-3142
- hsa-miR-340-3p
- hsa-miR-340-5p
- hsa-miR-3650
- hsa-miR-3655
- hsa-miR-3660
- hsa-miR-3661
- hsa-miR-378a-3p
- hsa-miR-378a-5p
- hsa-miR-378e
- hsa-miR-378h
- hsa-miR-3912-3p
- hsa-miR-3912-5p
- hsa-miR-3936
- hsa-miR-3977
- hsa-miR-4277
- hsa-miR-4278
- hsa-miR-4279
- hsa-miR-4280
- hsa-miR-4281
- hsa-miR-4457
- hsa-miR-4458
- hsa-miR-4460
- hsa-miR-449a
- hsa-miR-449b-3p
- hsa-miR-449b-5p
- hsa-miR-449c-3p
- hsa-miR-449c-5p
- hsa-miR-4633-3p
- hsa-miR-4633-5p
- hsa-miR-4634
- hsa-miR-4635
- hsa-miR-4636
- hsa-miR-4637
- hsa-miR-4638-3p
- hsa-miR-4638-5p
- hsa-miR-4803
- hsa-miR-4804-3p
- hsa-miR-4804-5p
- hsa-miR-5003-3p
- hsa-miR-5003-5p
- hsa-miR-5197-3p
- hsa-miR-5197-5p
- hsa-miR-548ae-3p
- hsa-miR-548ae-5p
- hsa-miR-548f-3p
- hsa-miR-548p
- hsa-miR-5687
- hsa-miR-5692c
- hsa-miR-5706
- hsa-miR-579-3p
- hsa-miR-579-5p
- hsa-miR-580-3p
- hsa-miR-580-5p
- hsa-miR-581
- hsa-miR-582-3p
- hsa-miR-582-5p
- hsa-miR-583
- hsa-miR-584-3p
- hsa-miR-584-5p
- hsa-miR-585-3p
- hsa-miR-585-5p
- hsa-miR-6075
- hsa-miR-6131
- hsa-miR-6499-3p
- hsa-miR-6499-5p
- hsa-miR-6830-3p
- hsa-miR-6830-5p
- hsa-miR-6831-3p
- hsa-miR-6831-5p
- hsa-miR-8056
- hsa-miR-8089
- hsa-miR-874-3p
- hsa-miR-874-5p
- hsa-miR-887-3p
- hsa-miR-887-5p
- hsa-miR-9-3p
- hsa-miR-9-5p
